Organism: Homo sapiens
Source: Harmonizome dataset HMDB Metabolites of Enzymes
Set type: metabolite
Association: protein-metabolite associations by manual literature curation
Measurement: association by literature curation

Genes (34):
- APOA1 (apolipoprotein A1)
- APOA4 (apolipoprotein A4)
- APOA5 (apolipoprotein A5)
- APOB (apolipoprotein B)
- APOC3 (apolipoprotein C3)
- APOE (apolipoprotein E)
- CD36 (CD36 molecule (CD36 blood group))
- CEL (carboxyl ester lipase)
- CES1 (carboxylesterase 1)
- CETP (cholesteryl ester transfer protein)
- CPT1A (carnitine palmitoyltransferase 1A)
- CPT1B (carnitine palmitoyltransferase 1B)
- CPT2 (carnitine palmitoyltransferase 2)
- DGAT1 (diacylglycerol O-acyltransferase 1)
- DGAT2 (diacylglycerol O-acyltransferase 2)
- LIPA (lipase A, lysosomal acid type)
- LIPC (lipase C, hepatic type)
- LIPE (lipase E, hormone sensitive type)
- LIPF (lipase F, gastric type)
- LIPG (lipase G, endothelial type)
- LPL (lipoprotein lipase)
- MGLL (monoglyceride lipase)
- MOGAT1 (monoacylglycerol O-acyltransferase 1)
- MOGAT2 (monoacylglycerol O-acyltransferase 2)
- MOGAT3 (monoacylglycerol O-acyltransferase 3)
- MTTP (microsomal triglyceride transfer protein)
- P4HB (prolyl 4-hydroxylase subunit beta)
- PLB1 (phospholipase B1)
- PNLIP (pancreatic lipase)
- PNLIPRP1 (pancreatic lipase related protein 1)
- PNLIPRP2 (pancreatic lipase related protein 2 (gene/pseudogene))
- PNPLA3 (patatin like domain 3, 1-acylglycerol-3-phosphate O-acyltransferase)
- PNPLA4 (patatin like domain 4, phospholipase and triacylglycerol lipase)
- SLC27A1 (solute carrier family 27 member 1)

Gene list: TG(22:0/18:2(9Z,12Z)/20:4(8Z,11Z,14Z,17Z))
Link: http://www.hmdb.ca/metabolites/HMDB46651
